Organism: Mus musculus (genes given as human orthologs)
Source: Harmonizome dataset MPO Gene-Phenotype Associations
Set type: phenotype
Association: gene-phenotype associations from phenotyping studies of knockout mice
Measurement: association by various assays depending on phenotype

Genes (19):
- ALX1 (ALX homeobox 1)
- BMP7 (bone morphogenetic protein 7)
- BNC2 (basonuclin zinc finger protein 2)
- DLX2 (distal-less homeobox 2)
- DLX5 (distal-less homeobox 5)
- DLX6 (distal-less homeobox 6)
- ECE1 (endothelin converting enzyme 1)
- EDNRA (endothelin receptor type A)
- FGFR1 (fibroblast growth factor receptor 1)
- FOXC2 (forkhead box C2)
- GJA1 (gap junction protein alpha 1)
- GSC (goosecoid homeobox)
- MN1 (MN1 proto-oncogene, transcriptional regulator)
- OTX2 (orthodenticle homeobox 2)
- PRRX1 (paired related homeobox 1)
- PTCH1 (patched 1)
- RARA (retinoic acid receptor alpha)
- SCUBE1 (signal peptide, CUB domain and EGF like domain containing 1)
- TGFB2 (transforming growth factor beta 2)

Gene set: abnormal alisphenoid bone morphology
any structural anomaly of either of the broad curved wing like expanses on each side of the sphenoid bone in adults; may exist independently in the young (Mammalian Phenotype Ontology, MP_0003235)
Link: http://www.informatics.jax.org/searches/Phat.cgi?id=MP:0003235
